labellar cap
Drosophila melanogaster, Alliance of Genome Resources curated wild-type expression

Chitinous dorsal half of the labellum which is covered in bristles.

Identifier: FBbt:00004533
Parent terms: is a anatomical structure; part of labellum
Child terms with annotated genes: large labellar taste bristle (18); intermediate labellar taste bristle (25); short labellar taste bristle (41)

Genes expressed here (1):
- Desi (Desiccate): (adult stage, in situ reporter) PMID:26610608

Further genes annotated to more specific terms (45):
- fuss (fussel)
- Gr22b (Gustatory receptor 22b)
- Gr22c (Gustatory receptor 22c)
- Gr22d (Gustatory receptor 22d)
- Gr22e (Gustatory receptor 22e)
- Gr22f (Gustatory receptor 22f)
- Gr28a (Gustatory receptor 28a)
- Gr28b (Gustatory receptor 28b)
- Gr2a (Gustatory receptor 2a)
- Gr32a (Gustatory receptor 32a)
- Gr33a (Gustatory receptor 33a)
- Gr36a (Gustatory receptor 36a)
- Gr36b (Gustatory receptor 36b)
- Gr36c (Gustatory receptor 36c)
- Gr39a (Gustatory receptor 39a)
- Gr39b (Gustatory receptor 39b)
- Gr47a (Gustatory receptor 47a)
- Gr57a (Gustatory receptor 57a)
- Gr58b (Gustatory receptor 58b)
- Gr59a (Gustatory receptor 59a)
- Gr59b (Gustatory receptor 59b)
- Gr59c (Gustatory receptor 59c)
- Gr59d (Gustatory receptor 59d)
- Gr5a (Gustatory receptor 5a)
- Gr61a (Gustatory receptor 61a)
- Gr64b (Gustatory receptor 64b)
- Gr64c (Gustatory receptor 64c)
- Gr64e (Gustatory receptor 64e)
- Gr64f (Gustatory receptor 64f)
- Gr66a (Gustatory receptor 66a)
- Gr89a (Gustatory receptor 89a)
- Gr8a (Gustatory receptor 8a)
- Gr92a (Gustatory receptor 92a)
- Gr93a (Gustatory receptor 93a)
- Gr93b (Gustatory receptor 93b)
- Gr98b (Gustatory receptor 98b)
- Gr98c (Gustatory receptor 98c)
- Gr98d (Gustatory receptor 98d)
- Ir47a (Ionotropic receptor 47a)
- Ir56a (Ionotropic receptor 56a)
- Ir56b (Ionotropic receptor 56b)
- Ir56d (Ionotropic receptor 56d)
- Ir76b (Ionotropic receptor 76b)
- Ir94e (Ionotropic receptor 94e)
- TrpA1 (Transient receptor potential cation channel A1)
